# Pitpnc1

Organism: Mus musculus
Source: miEAA, miRTarBase mature

microRNAs (4):
mmu-miR-9-5p, mmu-miR-34b-5p, mmu-miR-30e-5p, mmu-miR-181b-5p
